tRNA (adenine(58)-N1)-methyltransferase activity
Schizosaccharomyces pombe, Gene Ontology annotations

Catalysis of the reaction: adenosine(58) in tRNA + S-adenosyl-L-methionine = H+ + N(1)-methyladenosine(58) in tRNA + S-adenosyl-L-homocysteine.

Identifier: GO:0160107
Synonyms: tRNA (adenine(58)-N(1))-methyltransferase activity; tRNA (m(1)A(58)) methyltransferase; tRNA m(1)A(58) methyltransferase
Parent terms: is a tRNA (adenine) methyltransferase activity
Aspect: molecular function
Evidence codes: IBA biological aspect of ancestor; IDA direct assay; IEA electronic annotation

Genes annotated directly (2):
- trm61 (tRNA (m1A) methyltransferase complex catalytic subunit Trm61): enables, IDA (has input imt06) PMID:35901126; IEA; IBA
- trm6 (translation initiation factor eIF-3 gamma subunit Gcd10): contributes to, IDA (has input imt06) PMID:35901126
